Organism: Homo sapiens
Source: Harmonizome dataset TargetScan Predicted Conserved microRNA Targets
Set type: microRNA
Association: target gene-microRNA associations predicted using conserved miRNA seed sequences
Measurement: association by computational motif search

Genes (741):
STAT4, CDC14A, SCD5, BRD3, MYT1L, UACA, ZFR, PLEK, B3GNT5, PTPRD, MIMS1, RCOR3, LSAMP, NCKAP5, MAGED4B, DSTYK, ZNHIT3, CCND2, MAGED4, DUSP3, TTLL7, TGFB2, DOCK4, TSC1, SLC20A1,
PIGW, TRAPPC2, SLC38A9, ANP32E, LYPLA1, STX2, TMEM135, RBM24, MCOLN3, EPHA2, ABL2, HGF, CFAP20DC, RANBP6, TMEM170B, HCN1, LPAR3, IQCJ-SCHIP1, TFAP2B, DNAJC13, TRHDE, SCHIP1, WTAP, MIER1, HMG20A,
SPAG9, ATP8A1, ATXN7, PLXNA4, TCF4, MYRIP, PLAG1, SAR1A, GLS, ZEB2, CIAO1, RWDD4, CXCL12, CEP152, HCAR2, TFAP2C, SAXO6, ZDHHC21, HCAR3, KMT2A, YAF2, DR1, CBL, PTPRG, ACOT7,
CALCR, GRB2, URGCP, AKAP11, ZCCHC24, MYBL1, MYH10, RNF145, FHIP2A, RNFT1, ACO1, MAP7D1, CCNE2, YTHDF2, PHYHIPL, KPNA3, TADA1, APBB2, TMEM130, ATL1, PCDH9, RARB, NME1, NUDCD1, KLF12,
NSD2, PLXDC1, ATP8A2, MN1, TLCD4, PANK3, MINDY3, KEAP1, FOXC1, ENPP5, GNL1, CLASP2, TNKS2, TCERG1, HNRNPF, DTL, SOX11, FBXL2, VGLL3, NUFIP2, TNS1, FUS, SLC35A1, IRS2, SLC16A7,
PPM1A, RAB8B, CTNND2, PEX5, HOXC13, ELMOD1, DLC1, TTC28, SRC, CEP120, TAB2, SUPT6H, TET1, MAP2K4, SOX17, TNS3, MBNL1, DCP2, C1orf21, EXOC7, CCDC80, SIRT1, RFTN1, LMO3, NPAS3,
GATA6, LONRF2, ARFGEF2, NRP1, RIMS1, EVI5L, DMWD, FAM168B, VSIG8, TNFAIP3, ZNF618, ADRB1, TTBK2, NDFIP2, FRMD4A, KIAA0408, RHEB, TTPAL, TCF12, RBM12, FOXA1, ANKRD44, PEG3, CDK13, ZNF644,
PAX3, PHLPP2, WAPL, KLHDC10, ERC2, ELAVL2, PTCH1, SIRAL1, EXOSC2, FAM91A1, TTR, PITX2, GLCCI1, ZNF385D, SLC18A2, IGF2BP2, CDV3, FKBP5, SP4, OLIG3, WDR31, YWHAG, SOBP, PLCB4, PAQR9,
SLC35D1, GPR12, TSHZ3, PRKAR1A, THSD7A, EDEM1, ELMOD2, ZNF660, PCNX4, SLC39A9, IFFO2, MNX1, VCAN, YAP1, SLC25A3, KHDRBS2, STRN, CSNK1G3, TM4SF1, ADD3, FAM220A, RMP64, WIPF1, BHLHE40, CFAP44,
CDC42EP3, FBXW2, TMED9, FAXC, GOLM1, RASSF8, ITPRIPL2, GAB1, ATP5MG, MAP2K7, DCUN1D3, DIP2B, CCDC6, BAHD1, STX16, RAB38, RAPGEF5, ARPC5, BRD4, KATNAL1, POT1, KCNJ2, SCN7A, USP14, TP53INP1,
SOX5, ST3GAL5, ATF6, NRIP3, FOXJ3, CHKA, CDC25B, TPH2, CLIP2, EGLN1, GPC2, PROSER2, LUC7L3, SYN3, ABCC12, OTUD3, CRMP1, ZYG11B, SERF2, FOXP1, PALM2AKAP2, ARHGEF18, LAMTOR3, MSANTD4, COQ7,
OSBPL11, NAMPT, SEPTIN7, LDLRAD4, RBM20, RBM33, NRXN1, HMGCS1, ATAT1, SIPA1L2, MYSM1, RAB5A, ZNF629, PDCD4, WDR43, ATP2A2, PGRMC2, SFPQ, MAP7D3, OXSR1, STIMATE, ATP6V1A, RFX1, ARHGAP23, C1GALT1,
LPIN2, MMP24, TIAM1, PCGF3, ZMPSTE24, SIAH1, ITSN1, CLOCK, FSD1L, VPS26B, KALRN, MBTD1, CELF1, KDM2B, MEGF9, LHX1, SDC2, NEK6, CYP26B1, CHD9, NECAB1, CYRIA, MBTPS2, EXOC5, RHOBTB1,
ATF5, ZNF592, SYNPO2, LUZP6, OSBPL6, MARCHF7, GRIN2D, S100PBP, PDZD2, GPR6, E2F3, FNBP1L, ST3GAL3, RNF185, NAB1, NXPH2, SLC14A1, UNC5C, CTBP2, HOXC9, SMC5, ELF2, SRCAP, MTPN, CRLF3,
GNG7, ZEB1, MPPED2, CUL3, IKZF2, CSNK2A1, KIF17, DAPK1, TET3, DIXDC1, TENM3, IFNAR1, IGF2, KCTD20, AGFG2, HSPA13, MAP4K4, SNX18, ARK2N, SNAP91, ANKLE2, KIF3A, TRIM23, FOXJ1, HECTD1,
ANKFY1, ESRP1, ELAVL4, MAP3K2, RAPGEF2, CUL4B, QSER1, SLC17A6, STXBP5, ATRN, AMPD2, DDX5, YPEL5, LRP1B, LRRTM2, SON, MACF1, ARL4A, MTF2, KAT6B, NFYB, PTEN, YY1, PPARA, LHX6,
INO80D, CACNA1I, WDR81, PITPNB, HDAC4, CSNK1E, IPO5, PPT2, GOLM2, RTN4RL1, PSMF1, MSL1, CHD2, ATXN7L1, TMEM237, MIB1, ASXL1, NRCAM, LENG8, STAT5B, SIK1, PRKCE, UBA6, ERG, GPD1,
RAB10, SESN2, LRRC8A, IGDCC4, SVIL, ATP6V1B2, GIGYF1, PRDM10, FBRS, MARK1, U2SURP, SPRYD3, SYT4, MDGA1, MTMR12, ZBTB46, RHPN2, NR2C2, KIAA1217, CCNT2, SLC5A3, ZCCHC3, TAPT1, CCNL2, KMT2C,
REEP3, TFAP2A, RALGPS2, HOXA11, COL4A6, ANKRD50, RTL9, EPN1, ASTN1, TBR1, PDXP, EPHA7, ZBTB18, ATP1B1, CREBRF, GPM6B, DIS3, PPP2R2A, PAPOLG, PAQR7, DUSP7, PPHLN1, SORBS2, CORO1C, BCAP29,
SEC11A, CDS2, PYM1, FOXA2, MPRIP, PPM1E, BACH2, TRAPPC8, EGR2, NAA60, GJC1, TTYH2, TRAM2, SLC6A9, PLEKHA8, JMJD1C, SIX1, CCDC85C, LNPK, SLC23A2, GPHN, RABGAP1, PPP3R1, GPRC5C, RNF44,
NCAM1, RBMS1, TLK1, BEND4, DZIP1, PPP2CA, BMAL1, PLCXD3, PRTG, CTNNA1, PPP1R15B, PLAGL2, ZBTB20, MAP3K3, GRIN3A, GOSR2, LMBR1, MAPK1IP1L, HS2ST1, SLC22A15, CSF3, CDC25A, ABCE1, SNRK, CAMSAP2,
SIM2, GNB4, FBXL20, CACNA1E, PDPR, IGSF9B, SLC29A2, GPR137C, FOXP2, FAM8A1, GLI2, SIDT2, NCAN, SLC1A1, ATP6V1C2, MTSS1, CDK6, DEK, CNEP1R1, CHP1, IRF2BPL, UBE2Z, DDIT4L, PAPPA, RYBP,
PEAK1, ARHGAP24, SPOCK2, MOB3B, CLCN5, APPBP2, PLEKHB1, SEMA6A, TM9SF4, THRB, CELF6, RPH3AL, MAGI2, YTHDC1, RNF4, MTCP1, HOXB5, MBNL3, IDE, CRACD, CD47, TENT5C, CFAP97, BAP1, HIPK2,
SLC26A7, SYNCRIP, GPAT4, OSBPL9, ATXN1, SLAIN2, STEAP2, MAF, CBX1, HLF, FZD4, KCTD12, OGT, TNRC6B, DCC, ULK2, SMARCD1, GAREM1, GCNT2, ZFAND5, GEMIN5, USP53, ST8SIA2, PRICKLE1, NRP2,
NUMBL, KIF1C, C6orf120, FBRSL1, TFRC, PCDH19, KPNA4, GPC6, CERS6, WNT5A, HIC2, PGRMC1, MYO5A, NAA50, PRKACB, TMTC1, HYCC2, QKI, CXADR, RUNX1, PCM1, UBAP1, MTCL3, UBASH3B, AGFG1,
SRM, SCARB2, NFASC, MARCHF1, AFF1, ZNF704, DLG3, PHC3, FAT3, ZBTB34, RAD23B, ACVR1C, CANX, SRP72, XKR7, GNA13, WWTR1, CBX5, RBM47, GLRX, PTP4A1, NR3C1, DOLPP1, CPSF7, SAMD8,
NAP1L1, LGALSL, BEND3, TXLNG, CALU, WDFY3, KLF3, SNX22, CPEB4, USP9X, NCOA3, DRD2, ZC3H4, MAPK1, FOXN3, BNC2, MAPRE2, RGS7BP, EIF5, CYCS, LYPD6, C21orf91, RABL6, NUCKS1, GATAD2B,
CGGBP1, ZNF793, FRMD6, ZNF516, ATG7, STK35, FBXL19, ZMAT3, KLF6, AGPS, ELL2, LPP, POU3F2, TNPO1, RNF38, CDON, PAQR5, TANC2, NIPAL3, VASH2, SCN9A, ENAH, RAG1, SRSF12, CPD,
TRIM2, ETNK1, MACC1, GDF6, IGF1R, EPHA5, SOCS7, PTPN14, CLIC5, NPTX1, RRP15, ZNF148, NFIA, DCX, PHF21A, CAMSAP1, SPRY4, KIAA1549L, ARID5B, LRATD2, RALGPS1, ZFTA, EIF4EBP2, CADM2, SNX27,
RIMOC1, ZSCAN29, BMPR1B, IGF2BP1, RORA, CNP, SHROOM4, HIPK1, APOLD1, ANKRD52, BACE1, ESRRG, TNRC6C, ZNF609, LMLN, SLC6A17

Gene list: hsa-miR-200a
Link: http://www.targetscan.org/cgi-bin/targetscan/vert_70/targetscan.cgi?mirg=hsa-miR-200a
